autosomal dominant intellectual developmental disorder 70
Saccharomyces cerevisiae S288C, Alliance of Genome Resources disease annotations

An autosomal dominant intellectual developmental disorder characterized by mild global developmental delay, moderately impaired intellectual disability with speech difficulties, and behavioral abnormalities that has material basis in a specific heterozygous missense mutation (R1740Q) in the SETD2 gene on chromosome 3p21.

Identifier: DOID:0061043
Synonyms: MRD70
Parent terms: is a autosomal dominant intellectual developmental disorder
Evidence codes: IEA electronic annotation

Associated genes (1):
- SET2 (histone methyltransferase SET2): implicated via orthology, IEA based on SETD2 (Hsa)
